Organism: Caenorhabditis elegans
Source: WormEnrichr library Coexpression Predicted GO Biological Process 2018
Set type: genes predicted for the term from their co-expression with genes already linked to it

Genes (52):
epg-7, xpo-1, wnk-1, ubc-3, rbr-2, daf-1, ogt-1, dcap-2, top-2, zyg-11, phf-10, tam-1, csb-1, unc-40, nrde-3, npp-8, cls-3, sop-2, sdc-1, sup-17, lgg-2, hel-1, pap-1, pqe-1, pbrm-1,
cdk-4, asd-1, ubr-5, cam-1, jmjd-2, apr-1, cbp-1, ergo-1, mtm-3, cdc-14, lin-15B, unc-71, cup-14, smk-1, ced-9, dpy-28, mcm-7, ccr-4, kin-4, cyb-1, F28C10.3, isw-1, lex-1, meg-2, mbk-2,
sur-2, gsp-2

Gene list: protein localization to pre-autophagosomal structure (GO:0034497)
